# Psoriasiform eczema

Organism: Homo sapiens
Source: DisGeNET, all sources
Class: Disease or Syndrome

Score 0.1 to 0.3 (18):
- GATA3 (GATA binding protein 3)
- MSMO1 (methylsterol monooxygenase 1)
- DSG1 (desmoglein 1)
- HLA-B (major histocompatibility complex, class I, B)
- HLA-C (major histocompatibility complex, class I, C)
- HLA-DQB1 (major histocompatibility complex, class II, DQ beta 1)
- HLA-DRB1 (major histocompatibility complex, class II, DR beta 1)
- LIG4 (DNA ligase 4)
- NFKB2 (nuclear factor kappa B subunit 2)
- TP63 (tumor protein p63)
- CACNA1G (calcium voltage-gated channel subunit alpha1 G)
- IL36RN (interleukin 36 receptor antagonist)
- FOXP3 (forkhead box P3)
- SLC29A3 (solute carrier family 29 member 3)
- TTC7A (tetratricopeptide repeat domain 7A)
- CARD14 (caspase recruitment domain family member 14)
- AP1S3 (adaptor related protein complex 1 subunit sigma 3)
- IRF2BP2 (interferon regulatory factor 2 binding protein 2)

Score below 0.1, mostly text-mined (44):
- IL23A (interleukin 23 subunit alpha)
- IL17A (interleukin 17A)
- TNF (tumor necrosis factor)
- ITGB2 (integrin subunit beta 2)
- ICAM1 (intercellular adhesion molecule 1)
- IL10 (interleukin 10)
- CCL20 (C-C motif chemokine ligand 20)
- TRPA1 (transient receptor potential cation channel subfamily A member 1)
- CAV1 (caveolin 1)
- CDK1 (cyclin dependent kinase 1)
- CCR6 (C-C motif chemokine receptor 6)
- ACKR2 (atypical chemokine receptor 2)
- CSF3 (colony stimulating factor 3)
- FLII (FLII actin remodeling protein)
- GPR15 (G protein-coupled receptor 15)
- HMGB1 (high mobility group box 1)
- IFI16 (interferon gamma inducible protein 16)
- IFNG (interferon gamma)
- IL1A (interleukin 1 alpha)
- IL6 (interleukin 6)
- CXCL8 (C-X-C motif chemokine ligand 8)
- IL18 (interleukin 18)
- KRT16 (keratin 16)
- P2RX7 (purinergic receptor P2X 7)
- PDCD1 (programmed cell death 1)
- POLD1 (DNA polymerase delta 1, catalytic subunit)
- RARRES2 (retinoic acid receptor responder 2)
- S100A8 (S100 calcium binding protein A8)
- SDC1 (syndecan 1)
- VCAM1 (vascular cell adhesion molecule 1)
- TRPV1 (transient receptor potential cation channel subfamily V member 1)
- CXCR4 (C-X-C motif chemokine receptor 4)
- IL36R (interleukin 36 receptor)
- IL17C (interleukin 17C)
- IL21R (interleukin 21 receptor)
- IL22 (interleukin 22)
- TLR7 (toll like receptor 7)
- TLR8 (toll like receptor 8)
- TET2 (tet methylcytosine dioxygenase 2)
- SLURP1 (secreted LY6/PLAUR domain containing 1)
- ZNF750 (zinc finger protein 750)
- HSH2D (hematopoietic SH2 domain containing)
- IL22RA2 (interleukin 22 receptor subunit alpha 2)
- SLC15A4 (solute carrier family 15 member 4)

UMLS: C0262985
